GO term: neuronal cell body
Species: Homo sapiens
Database: Gene Ontology annotations
Description: The portion of a neuron that includes the nucleus, but excludes cell projections such as axons and dendrites.
Identifier: GO:0043025
Synonyms: neuron cell body; neuronal cell soma
Parent terms: is a cell body; part of somatodendritic compartment
Child terms with annotated genes: neuronal cell body membrane (28); axon hillock (6); perikaryon (154); apical pole of neuron (1)
Aspect: cellular component
Evidence codes: IBA biological aspect of ancestor; IDA direct assay; IEA electronic annotation; IGI genetic interaction; IMP mutant phenotype; ISS sequence or structural similarity; NAS non-traceable author statement; TAS traceable author statement

Genes annotated directly (86):
- ABL1 (ABL proto-oncogene 1, non-receptor tyrosine kinase): located in, ISS (part of hippocampal neuron); IEA
- APOB (apolipoprotein B): located in, IDA PMID:22897442
- APOE (apolipoprotein E): located in, NAS PMID:8083695
- ARC (activity regulated cytoskeleton associated protein): located in, TAS (part of hippocampal neuron) PMID:15537891
- ARHGEF7 (Rho guanine nucleotide exchange factor 7): located in, IDA PMID:21048939
- ATP13A2 (ATPase cation transporting 13A2): located in, IDA (part of cerebral cortex neuron) PMID:22186024; IEA
- ATP1A2 (ATPase Na+/K+ transporting subunit alpha 2): located in, ISS (part of brain); ISS (part of amygdala; part of piriform cortex); IEA
- ATP1A3 (ATPase Na+/K+ transporting subunit alpha 3): located in, IDA (part of pyramidal neuron; part of cerebral hemisphere) PMID:26224839
- ATXN10 (ataxin 10): located in, IDA PMID:15201271
- C4A (complement C4A (Chido/Rodgers blood group)): located in, IDA PMID:26814963
- CACNA1A (calcium voltage-gated channel subunit alpha1 A): is active in, IBA | located in, ISS (part of Purkinje cell); IEA
- CALB1 (calbindin 1): located in, IDA (part of dentate gyrus of hippocampal formation) PMID:22796338; IEA
- CD200 (CD200 molecule): is active in, IBA | located in, IDA (part of hippocampal formation) PMID:19151626; ISS (part of cerebellar neuron)
- CDC42 (cell division cycle 42): located in, IDA PMID:21048939
- CIB1 (calcium and integrin binding 1): is active in, IBA | located in, IDA PMID:21215777
- CNTNAP2 (contactin associated protein 2): located in, NAS PMID:10624965; IEA
- CREB3 (cAMP responsive element binding protein 3): located in, IDA PMID:20091349
- CX3CL1 (C-X3-C motif chemokine ligand 1): located in, ISS (part of cerebral cortex neuron); IEA
- DCTN1 (dynactin subunit 1): located in, IDA (part of spinal cord motor neuron) PMID:18364389
- ELOVL5 (ELOVL fatty acid elongase 5): located in, IDA PMID:25065913
- EPHA5 (EPH receptor A5): located in, IDA PMID:10375373
- GABRD (gamma-aminobutyric acid type A receptor subunit delta): part of, IEA
- GAL (galanin and GMAP prepropeptide): is active in, IBA | located in, IDA (part of hypothalamus) PMID:23415787
- GDPD5 (glycerophosphodiester phosphodiesterase domain containing 5): part of, IEA
- GNA12 (G protein subunit alpha 12): located in, IDA PMID:15525651
- GRIA1 (glutamate ionotropic receptor AMPA type subunit 1): located in, ISS (part of hippocampal neuron); ISS; IEA
- GRIA2 (glutamate ionotropic receptor AMPA type subunit 2): located in, ISS (part of pyramidal neuron; part of CA1 stratum oriens; part of GABAergic interneuron; part of CA1 field of hippocampus)
- GRIA4 (glutamate ionotropic receptor AMPA type subunit 4): located in, ISS (part of hippocampal neuron)
- GRIN3A (glutamate ionotropic receptor NMDA type subunit 3A): located in, IDA PMID:17658481; IEA
- GRIN3B (glutamate ionotropic receptor NMDA type subunit 3B): located in, IEA; ISS PMID:11735224
- GSK3A (glycogen synthase kinase 3 alpha): located in, NAS (part of presubiculum) PMID:8725894
- HCFC1 (host cell factor C1): located in, IDA PMID:20091349
- HIP1R (huntingtin interacting protein 1 related): located in, ISS PMID:12650982
- HSP90AA1 (heat shock protein 90 alpha family class A member 1): is active in, IBA | located in, ISS (part of hippocampal neuron); IEA
- HSP90AB1 (heat shock protein 90 alpha family class B member 1): located in, ISS (part of hippocampal neuron); IEA
- INSR (insulin receptor): colocalizes with, ISS (part of hippocampal neuron) PMID:19406747
- KCNQ1 (potassium voltage-gated channel subfamily Q member 1): is active in, IEA
- KIF5C (kinesin family member 5C): located in, ISS (part of hippocampal neuron); IEA
- L1CAM (L1 cell adhesion molecule): is active in, IBA | located in, IDA PMID:20621658
- LRRK2 (leucine rich repeat kinase 2): located in, IDA PMID:21048939; IDA PMID:21696411; IEA
- MAP1A (microtubule associated protein 1A): is active in, IBA | located in, ISS (part of spinal cord mantle layer; existence overlaps spinal cord development); ISS (part of Purkinje cell; part of Purkinje cell layer of cerebellar cortex); IEA
- MAP1B (microtubule associated protein 1B): is active in, IBA | located in, ISS (part of Purkinje cell; part of Purkinje cell layer of cerebellar cortex); ISS (part of CA4 field of hippocampus; part of hippocampal pyramidal neuron; part of CA1 field of hippocampus; part of hippocampal pyramidal neuron; part of CA2 field of hippocampus); IEA
- MAP1S (microtubule associated protein 1S): is active in, IBA | located in, IEA; ISS PMID:15528209
- MAP2 (microtubule associated protein 2): located in, ISS (part of Purkinje cell; part of cerebellum); ISS (part of hippocampal neuron; part of sensory neuron of dorsal root ganglion); ISS; IEA
- MAPT (microtubule associated protein tau): located in, IMP (part of hippocampal pyramidal neuron) PMID:20655099
- MIR107 (microRNA 107): located in, IDA (part of hippocampal formation) PMID:18234899
- MME (membrane metalloendopeptidase): located in, IDA PMID:15100223; IGI with APP (part of hippocampal formation) PMID:24825898
- MUL1 (mitochondrial E3 ubiquitin protein ligase 1): located in, IMP PMID:24898855
- MYO1D (myosin ID): located in, ISS (part of Purkinje cell layer of cerebellar cortex); ISS (part of pyramidal neuron; part of dorsal plus ventral thalamus); IEA
- NRXN1 (neurexin 1): located in, ISS (part of hippocampal pyramidal neuron)
- P2RX2 (purinergic receptor P2X 2): located in, ISS (part of CA1 field of hippocampus; part of CA2 field of hippocampus)
- PGRMC1 (progesterone receptor membrane component 1): located in, ISS (part of hippocampal neuron; part of cerebral cortex neuron); IEA
- PICALM (phosphatidylinositol binding clathrin assembly protein): located in, IDA PMID:23589030
- PPP2R1A (protein phosphatase 2 scaffold subunit Aalpha): located in, IDA PMID:15525651
- PRKAA1 (protein kinase AMP-activated catalytic subunit alpha 1): located in, ISS (part of hippocampal neuron); IEA
- PRKAA2 (protein kinase AMP-activated catalytic subunit alpha 2): located in, ISS (part of hippocampal neuron); IEA
- RAB5A (RAB5A, member RAS oncogene family): located in, ISS (part of hippocampal neuron)
- RAC3 (Rac family small GTPase 3): located in, IDA PMID:16525025
- RIN3 (Ras and Rab interactor 3): located in, IEA; ISS (part of basal forebrain; part of cholinergic neuron) PMID:32552912
- SCN11A (sodium voltage-gated channel alpha subunit 11): is active in, IEA
- SERPINI1 (serpin family I member 1): located in, IDA PMID:17040209; IEA
- SKOR1 (SKI family transcriptional corepressor 1): located in, IDA (part of Purkinje cell) PMID:17292623
- SLC12A2 (solute carrier family 12 member 2): is active in, IBA | located in, IDA (existence overlaps neonate stage; part of cerebral cortex neuron; part of parietal cortex) PMID:16227993; ISS (part of brain gray matter; part of astrocyte)
- SLC12A5 (solute carrier family 12 member 5): is active in, IBA | located in, IDA (existence overlaps juvenile stage; part of cerebral cortex neuron; part of parietal cortex) PMID:16227993; ISS (part of brain gray matter; part of astrocyte); IEA
- SLC1A1 (solute carrier family 1 member 1): is active in, IEA | located in, IDA PMID:9409715; ISS (part of pyramidal neuron); ISS (part of pyramidal neuron; part of CA1 field of hippocampus; part of pyramidal neuron; part of CA2 field of hippocampus; part of pyramidal neuron)
- SLC1A3 (solute carrier family 1 member 3): located in, ISS (part of retina; part of inner nuclear layer of retina; part of retina; part of outer nuclear layer of retina; part of retina); IEA
- SLC24A1 (solute carrier family 24 member 1): located in, ISS (part of retinal rod cell; part of outer nuclear layer of retina) PMID:10662833
- SLC6A1 (solute carrier family 6 member 1): located in, ISS (part of CA1 field of hippocampus; part of hippocampal neuron; part of CA3 field of hippocampus; part of hippocampal neuron); IEA
- SLC6A3 (solute carrier family 6 member 3): located in, IDA PMID:12958153
- SLC8A1 (solute carrier family 8 member A1): located in, ISS (part of trigeminal ganglion; part of neuron)
- SLC8A2 (solute carrier family 8 member A2): located in, ISS (part of dorsal root ganglion; part of sensory neuron of dorsal root ganglion); ISS (part of trigeminal ganglion; part of neuron)
- SLC8A3 (solute carrier family 8 member A3): located in, ISS (part of trigeminal ganglion; part of neuron); IEA
- SNCAIP (synuclein alpha interacting protein): located in, NAS PMID:11956199
- SOD1 (superoxide dismutase 1): located in, IDA PMID:17324120; IEA
- SRR (serine racemase): located in, IDA PMID:17880399
- STMN2 (stathmin 2): located in, IDA PMID:21215777
- STRN (striatin): is active in, IBA | located in, ISS
- TMC7 (transmembrane channel like 7): is active in, ISS
- TTBK1 (tau tubulin kinase 1): located in, IDA (part of cerebral cortex neuron) PMID:16923168
- UBB (ubiquitin B): located in, IDA PMID:17571083
- USH2A (usherin): colocalizes with, ISS
- VPS13A (vacuolar protein sorting 13 homolog A): is active in, IEA
- VTI1A (vesicle transport through interaction with t-SNAREs 1A): located in, ISS; ISS (part of hippocampal pyramidal neuron)
- VTI1B (vesicle transport through interaction with t-SNAREs 1B): located in, ISS (part of hippocampal pyramidal neuron); IEA
- WHRN (whirlin): colocalizes with, ISS
- ZNF804A (zinc finger protein 804A): located in, IDA (part of neural stem cell) PMID:27837918; IEA

Genes annotated directly: is active in, IBA | located in, IEA (27):
- KCND2 (potassium voltage-gated channel subfamily D member 2)
- SEZ6L2 (seizure related 6 homolog like 2)
- SNCG (synuclein gamma)
- CARTPT (CART prepropeptide)
- PENK (proenkephalin)
- SRD5A1 (steroid 5 alpha-reductase 1)
- STAU1 (staufen double-stranded RNA binding protein 1)
- CRH (corticotropin releasing hormone)
- PPP1R1B (protein phosphatase 1 regulatory inhibitor subunit 1B)
- KLHL1 (kelch like family member 1)
- BRINP2 (BMP/retinoic acid inducible neural specific 2)
- PJVK (pejvakin)
- PDE1A (phosphodiesterase 1A)
- BRINP3 (BMP/retinoic acid inducible neural specific 3)
- SEZ6 (seizure related 6 homolog)
- ERMN (ermin)
- SRD5A2 (steroid 5 alpha-reductase 2)
- UCN (urocortin)
- OMP (olfactory marker protein)
- KLHL14 (kelch like family member 14)
- KCND1 (potassium voltage-gated channel subfamily D member 1)
- SEZ6L (seizure related 6 homolog like)
- SNCA (synuclein alpha)
- KNCN (kinocilin)
- NRSN2 (neurensin 2)
- PDE1B (phosphodiesterase 1B)
- STAU2 (staufen double-stranded RNA binding protein 2)

Genes annotated directly: located in, IEA (178):
EPHB2, KCNC2, ITSN1, BACE1, P2RX6, TGFB1, SPTBN2, NAP1L4, CPNE5, VPS16, FEZ1, AMIGO1, CNR2, PYCARD, AGFG1, PURA, YKT6, ALCAM, SYT5, CACNG7, DVL1, IGF2BP1, AMFR, SLC25A27, CNTN2,
CALCA, S100B, ADRA2A, ZC4H2, FLNA, GABRA2, UPF3B, ASCL1, VPS35, PMM2, INHA, DMD, CASR, CNNM1, PPP5C, IL6ST, HCN2, RAB8A, SLC38A2, ADNP, HDAC1, TACR3, GSK3B, TRPC5, PSEN1,
NEGR1, SORL1, CSNK1E, ENO2, POLR2M, PLXDC1, CNKSR2, PLK3, SMURF1, WASHC5, SRSF10, DNAJB1, GRIK2, MYO6, CNGA3, NEUROG1, XPC, GRIPAP1, MAGOHB, MYH10, OPRK1, TMPRSS3, MYO10, SYT4, GHR,
PTBP2, CYP17A1, RTN4, LPAR1, SLC3A2, NMNAT3, IAPP, MPL, TANC1, GDI1, EIF4B, AKAP12, PPP1R9B, KREMEN1, LMTK2, SERPINF1, MAPK8IP2, KCNB1, TRPM5, ADORA1, CRMP1, TUBB4A, TBX21, HTR2A, SST,
AGRP, SLC22A3, DNER, RBM8A, SIAH2, EPHA7, KATNB1, CPLX1, ARHGEF2, ELK1, NCF1, ASIC2, TUBB3, SLC17A8, GFRA1, UNC5C, TRAK2, NRGN, ASS1, ADCY10, CYBA, BMPR1A, SLC22A4, LRP6, P2RX7,
NTSR1, DTNBP1, SIGMAR1, ADORA2A, CYBB, TNN, GLRX5, PHAX, KCNK2, CFL1, TMEM50A, XRN1, PTPRF, RTN1, CASP3, RAP1GAP, NUMA1, KIF5A, ATP2B2, GABBR1, ITGA4, DPYSL5, CAPN2, RPTOR, PAFAH1B1,
PPP1CA, FZD3, ADAM21, GRM5, PMM1, SLC1A4, PRKN, KCNC1, LRP8, HCN1, TXNRD2, NDUFS7, CPLX2, EIF4A3, SOS1, PUM2, PRKAR2B, CACNA1F, GNAT1, S100A5, NTRK1, BAIAP2, INPP5F, ENC1, TNF,
SLC5A7, KCNJ2, SCN1A

Genes annotated directly: is active in, IBA (28):
- KCNB2 (potassium voltage-gated channel subfamily B member 2)
- RUFY3 (RUN and FYVE domain containing 3)
- KCNN3 (potassium calcium-activated channel subfamily N member 3)
- RAB1B (RAB1B, member RAS oncogene family)
- CHRFAM7A (CHRNA7 (exons 5-10) and FAM7A (exons A-E) fusion)
- MYOT (myotilin)
- KCNN1 (potassium calcium-activated channel subfamily N member 1)
- KCNN4 (potassium calcium-activated channel subfamily N member 4)
- NAPEPLD (N-acyl phosphatidylethanolamine phospholipase D)
- CHRNA7 (cholinergic receptor nicotinic alpha 7 subunit)
- MBP (myelin basic protein)
- RAB1A (RAB1A, member RAS oncogene family)
- SARM1 (sterile alpha and TIR motif containing 1)
- CNTF (ciliary neurotrophic factor)
- SNCB (synuclein beta)
- STRN4 (striatin 4)
- KCND3 (potassium voltage-gated channel subfamily D member 3)
- RAB1C (RAB1C, member RAS oncogene family (pseudogene))
- PDYN (prodynorphin)
- BRINP1 (BMP/retinoic acid inducible neural specific 1)
- KCNN2 (potassium calcium-activated channel subfamily N member 2)
- PTK7 (protein tyrosine kinase 7 (inactive))
- HMCN2 (hemicentin 2)
- PDE1C (phosphodiesterase 1C)
- CACNA1E (calcium voltage-gated channel subunit alpha1 E)
- PNOC (prepronociceptin)
- CACNA1B (calcium voltage-gated channel subunit alpha1 B)
- SORBS2 (sorbin and SH3 domain containing 2)

Genes annotated directly: is active in, IBA | located in, ISS; IEA (8):
KNDC1, KCNA1, MAST1, COBL, NRSN1, DSCAM, GPM6A, STRN3

Genes annotated directly: located in, ISS; IEA (19):
- ATP7A (ATPase copper transporting alpha)
- CAD (carbamoyl-phosphate synthetase 2, aspartate transcarbamylase, and dihydroorotase)
- CRIPT (CXXC repeat containing interactor of PDZ3 domain)
- DAB2IP (DAB2 interacting protein)
- FBXO31 (F-box protein 31)
- FRMD7 (FERM domain containing 7)
- GLRA1 (glycine receptor alpha 1)
- LRP4 (LDL receptor related protein 4)
- NCDN (neurochondrin)
- PI4K2A (phosphatidylinositol 4-kinase type 2 alpha)
- RAB17 (RAB17, member RAS oncogene family)
- RACK1 (receptor for activated C kinase 1)
- RTN4R (reticulon 4 receptor)
- SLC38A1 (solute carrier family 38 member 1)
- SLC38A7 (solute carrier family 38 member 7)
- SLC4A10 (solute carrier family 4 member 10)
- SPTBN4 (spectrin beta, non-erythrocytic 4)
- TGFB2 (transforming growth factor beta 2)
- ZPR1 (ZPR1 zinc finger)

Genes annotated directly: located in, ISS (18):
ITPR3 TRPM4 RAPGEF2 CDK5R1 CHRNA4 CDK5 CCR2 OLFM1 ANG APOD CHRNA3 SHANK2 PTK2B ZNF385A HPN SLC6A6 EFHC1 PTPRN

Complexes and other annotated entities (1):
- Amyloid-beta protein 42 oligomeric complex: colocalizes with, IDA (part of hippocampal neuron) PMID:19406747

Further genes annotated to more specific terms (118):
ADAM11, ADCY8, ADCYAP1, APP, ASTN1, ASTN2, ATOH7, AZIN2, BGLAP, BRD1, C9orf72, CACNA1C, CADM2, CD22, CHRNA10, CLCN2, CPNE6, CRHBP, CRYAB, CTNND2, CX3CR1, DBNL, DDN, DHX36, DIP2B,
DLG2, DMWD, DRD2, DRP2, EFNA2, ELAVL4, ENDOG, EPHA4, EPM2A, ERCC8, FCHSD1, FLRT1, FMR1, FYN, FZD5, G3BP1, GABRA5, GAP43, GHRH, GIGYF2, GLRA3, GNRH1, GRIK3, GRIP1, HDAC6,
HPCA, HTR5A, ITGA1, KCNA2, KCNC3, KCNC4, KCNE3, KCNH1, KCNK1, KLHL24, LRIT3, LUZP1, LYPD6, MAP2K1, MCRS1, NAPA, NAV2, NDEL1, NDN, NEFM, NEURL1, NGFR, NPFF, NPPA, NPY,
NSMF, OPN4, OPRM1, PALS1, PDE9A, PIEZO2, PRKCZ, PRPH, PTPRS, RCVRN, RGS7BP, RGS8, RNF112, ROGDI, RTN4RL1, RTN4RL2, SCN1B, SEMA4F, SEPTIN14, SEPTIN4, SHTN1, SIRT2, SLC2A3, SLC4A8, SLC6A2,
SMN1, SORCS2, SYAP1, SYNPO, SYT11, TBC1D24, TH, THY1, TIAM2, TMEM100, TMEM266, TOP1, TPX2, TRPM2, TTLL7, UBXN2A, UNC5A, WDFY3
